Gene signatures from one study
Organism: Homo sapiens
Source: MSigDB 2026.2.Hs, chemical and genetic perturbations

70 genes: ACAA1, ACADL, AGTRAP, ALAD, ALDH9A1, ARHGAP9, ARL6IP1, C5orf34, CCND2, CLEC16A, CPSF2, CTSC, CUX1, DAP3, DCTN6, DDA1, DPP7, EEF1AKMT1, ELOA, FAM114A2, GATAD2A, GEMIN5, GFER, GLO1, GNB1, HARS1, HJURP, IFI16, IQGAP1, KCNJ9, KLC1, KMT2E, MED1, MRPL35, MRPL44, MRPS7, MTIF2, MYO7A, NDUFA7, NECAP2, NMRK1, NOP10, OCEL1, PADI2, PDXDC1, PRDX2, PRKCE, PSMB6, PTPRF, RPL26, SARAF, SC5D, SCOC, SKP1, SMIM48, SNHG6, SNORD31, SNRPB2, SPG21, SRP9, THUMPD1, TOX4, TRMT1, TUBGCP4, USP38, VPS52, ZFAND5, ZFP91, ZMYM6, ZNF878
These are: Genes associated with the same cis-regulatory QTL (quantitative trait loci) in both brain and hematopoietic stem cells (HSC). Source: Table 4S. Study organism: Mus musculus.
Set name: BYSTRYKH_HEMATOPOIESIS_STEM_CELL_AND_BRAIN_QTL_CIS

155 genes: ABCA1, ABCC3, AGRP, AHCY, AIP, AKAP8, ANP32A, ARLN, BAZ1B, BLM, CAPN6, CAVIN2, CCDC6, CETN2, CHCHD7, CHD8, CNBP, COMT, CRYGB, CSNK2A2, CTCF, CYBA, DDA1, DMTN, DNAJB11, DNAJB6, E2F8, EGF, EIF2B4, EIF5B, EPB41L4B, EPOP, EPS15L1, EYA3, FABP5, FBLN1, FGF9, FLCN, GDI2, GLDC, GLMP, HAND1, HMOX2, HNRNPH2, HOXD4, HP, HPD, HSD17B2, ICOS, IFIT1B, IGFBP4, KCNN1, LAMB3, LRRC58, MAP1S, MAP3K12, MATK, MCM3AP, MED10, MKI67, MKLN1, MMP17, MNT, MOV10, MRPL50, MRPS5, MSI1, MTRES1, MYH3, NAA30, NAALAD2, NANS, NCOA1, NDUFS2, NF1, NFKB1, NME3, NNT, NOP58, NRBP2, NSD1, NXF1, ORM2, ORMDL3, OTUB1, PCK2, PDK4, PDLIM1, PDLIM7, PDXDC1, PGAP2, PIGA, PKIA, PLD2, PPARA, PRKCD, PSD, PSMD14, PTCD3, PVALB, PXMP2, RANBP9, RAP1B, RAP1GDS1, RMC1, RNF19B, RPF1, S100PBP, SALL3, SAMM50, SBNO1, SDC1, SEMA4F, SERPIND1, SF3A2, SF3B5, SFPQ, SFR1, SGCE, SKAP2, SLC16A2, SLC2A1, SLC2A4, SLC35H1, SNRPB, SPTLC2, ST8SIA1, STK11, STMN2, STX12, SYPL1, TBC1D15, TCIRG1, TIPARP, TIPE1, TMEM222, TPST1, TRIP12, TSHB, TSPAN33, TTC17, TULP4, UBOX5, UCP1, UPK3B, USP22, UTP4, VAMP1, VDAC2, ZBTB14, ZFAND6, ZFYVE16, ZMYM4, ZNF444, ZNF574
These are: Genes trans-regulated by the same QTL (quantitative trait loci) in brain and hematopoietic stem cells (HSC). Source: Table 5S. Study organism: Mus musculus.
Set name: BYSTRYKH_HEMATOPOIESIS_STEM_CELL_AND_BRAIN_QTL_TRANS

8 genes: BMP8A, BMP8B, EFNB1, EFNB3, MAP2K6, PKNOX1, POU5F1, SH3RF1
These are: Genes whose expression is coregulated with that of FGF3 in hematopoietic stem cells (HSC). Source: Table 3: Fgf3. Study organism: Mus musculus.
Set name: BYSTRYKH_HEMATOPOIESIS_STEM_CELL_FGF3

8 genes: DBF4, FANCG, HIC1, IFT27, IL33R, MYF6, RAB5B, TAP2
These are: Genes whose expression is coregulated with that of FLI1 in hematopoietic stem cells (HSC). Source: Table 3: Fli1. Study organism: Mus musculus.
Set name: BYSTRYKH_HEMATOPOIESIS_STEM_CELL_FLI1

9 genes: BCAP31, CCND3, EPHA6, GUCA1ANB-GUCA1A, KMT2A, PCDHA9, RAC1, SERTAD1, VEGFB
These are: Genes whose expression is coregulated with that of IL3RA in hematopoietic stem cells (HSC). Source: Table 3: Il3ra. Study organism: Mus musculus.
Set name: BYSTRYKH_HEMATOPOIESIS_STEM_CELL_IL3RA

135 genes: ACADL, ADGRG1, ADPGK, AGTRAP, ALAD, ALDH9A1, ARL6IP1, ATAD1, ATP5MJ, ATP6V1B2, BMAL1, C5orf34, CBFA2T2, CBR1, CCL15, CCND2, CCR2, CD1D, CD59, CLEC16A, CNIH1, CNN3, COA3, CPSF2, CREG1, CRYZ, CSRP1, CST3, CTSC, CTSE, CUX1, D2HGDH, DAP3, DBI, DCTN6, DDOST, DIAPH3, DPP7, ELOA, EMP1, F11R, F2R, F5, FGF3, FLI1, FLOT1, GATAD2A, GATM, GCSAM, GEMIN5, GFER, GGH, GGNBP2, GLO1, GNB1, GNB4, GPI, HARS1, HDC, HJURP, HLA-DRA, IFI16, IL3RA, ITLN1, KIF1C, LIG3, LITAF, MED1, MNDA, MPC2, MPO, MRPL35, MRPS7, MSH5, MTIF2, MTMR9, MYL10, MYO5A, MYOM1, NABP1, NECAP2, NFYA, NMRK1, NOP10, NPL, NSDHL, NSMCE3, NUB1, NVL, OCEL1, PADI2, PADI4, PDXDC1, PIGX, PITX2, PON2, PRDX2, PSMB6, PSMG4, PTPRF, PTPRVP, RCN1, RGCC, RPL26, RUNX1, SARAF, SC5D, SCOC, SERF2, SMIM48, SNHG6, SNORD31, SNRPB2, SPAST, SPG21, SQOR, SRP9, ST6GALNAC4, TBCB, TFPI, THUMPD1, TM2D3, TMCO1, TMEM234, TRAPPC12, TSPAN8, TTC7B, TUBB6, TUBGCP4, UBAP2L, USP38, VAMP4, VPS52, ZC3H11A, ZMYM6
These are: Transcripts in hematopoietic stem cells (HSC) which are cis-regulated (i.e., modulated by a QTL (quantitative trait locus) in close proximity to the gene). Source: Table 2S. Study organism: Mus musculus.
Set name: BYSTRYKH_HEMATOPOIESIS_STEM_CELL_QTL_CIS

786 genes: ABCB10, ABCB8, ABCF1, ACKR3, ACOX1, ACP6, ACRBP, ACVRL1, ADAM10, ADARB1, ADCY6, ADCY9, ADGRL1, ADIPOQ, ADIPOR1, ADPRS, ADSL, ADSS2, AGFG1, AHCY, AK2, AKAP17A, AKR1B10, AKR1C4, AKTIP, ALAS1, ALDH1A1, ALDH1A2, ALDH3A2, ALK, ALKBH5, AMOTL2, ANG, ANKRD17, ANKRD2, ANKRD46, ANPEP, APBB1IP, ARF3, ARHGEF28, ARID1A, ARIH2, ARL6IP4, ARLN, ARPP19, ART2BP, ASCL1, ATF2, ATP1A1, ATP6V1B2, ATP6V1D, ATP6V1E1, ATP6V1H, AURKA, AXIN1, AXIN2, B3GALNT1, B3GAT3, BCL7B, BID, BLZF1, BMI1, BMPR1A, BOK, BPIFA2, BRAF, BRD2, BRD4, BROX, BTBD17, BTF3, BTG1, BUB1, C5AR1, CA3, CA5A, CACNA1G, CACNA1S, CAPN2, CAPN7, CASP9, CAVIN3, CBFB, CBL, CBX5, CCDC6, CCL2, CCL27, CCL3, CCL4, CCNA1, CCNI, CD14, CD320, CD34, CD40, CD48, CD5, CD68, CD74, CD79A, CDC20, CDCA7L, CDH3, CDH6, CDK8, CDKN3, CDO1, CDS2, CDX2, CDX4, CEACAM1, CEBPG, CELA2A, CERS2, CFH, CHD1, CHD1L, CHIA, CHMP6, CHRNA6, CHRNG, CLK4, CNOT8, CNTNAP1, COASY, COL17A1, COL26A1, COL4A1, COL4A4, COLQ, COMT, COPA, COQ4, COX6B2, COX7A2L, COX8C, CP, CRADD, CRB3, CRIPT, CRKL, CRY2, CRYGD, CSF3, CSNK1D, CSNK1E, CSRP1, CST9L, CTDSP2, CTNNBIP1, CTNND1, CUEDC1, CUL2, CUX2, CXCL10, CYB5R1, CYCTP, CYP1A2, CYP2B6, CYP2C19, CYP4F8, CYTH2, DCPS, DCUN1D5, DDA1, DDAH2, DDR1, DDX52, DDX56, DESI1, DGKA, DHX9, DICER1, DLG3, DLX3, DNAJB2, DNAJC7, DNASE1, DNMT3A, DNTT, DRC4, DUS1L, DVL2, DYNC1H1, EBF3, ECHS1, ECI1, EDN1, EDN3, EFHD1, EIF2AK3, EIF2S2, EIF3B, EIF5B, ELOVL2, EML5, ENC1, ENG, ENPEP, ERO1A, ESR1, ESRRA, ETF1, ETV2, EXTL3, FADS1, FANCM, FASTK, FBLN1, FBXW2, FCGR1A, FDFT1, FEM1A, FGF18, FGFR1, FGGY, FHOD3, FIGNL1, FKBP9, FKBPL, FNTA, FOXG1, FOXRED1, FRYL, FUS, FXYD3, FYTTD1, FZD3, G3BP1, GAB2, GABPB1, GALR3, GAR1, GAST, GBF1, GDPD3, GFRA1, GHRHR, GIPC1, GIPC2, GJA5, GLB1, GLB1L, GLO1, GLTP, GNA13, GNAS, GNGT2, GOLT1B, GOSR2, GPC4, GPR33, GPSM1, GPX1, GRIA1, GRIK1, GRIN2C, GRIN2D, GSK3A, GSPT1, GSTK1, GSTM5, GSTT2, GTF3A, GUCY2C, GYG1, GYS1, GZMA, H1-2, H1-6, H19, H2AC18, H2AC21, H2AZ1, HAND1, HAND2, HAS1, HAT1, HAUS3, HCCS, HCFC1, HCN2, HDGF, HINFP, HIPK2, HLA-DMB, HMGB1, HNRNPA1L2, HNRNPD, HNRNPH2, HNRNPR, HNRNPUL2, HOXA1, HOXA2, HOXB13, HOXB4, HOXB6, HOXD1, HR, HRH1, HSD3B1, HSD3B2, HSPD1, HTR1B, HTR2B, HTRA1, HTT, IBSP, ICAM2, ID2, IER3, IFITM3, IFNAR2, IFT20, IFT25, IFT27, IGFBP2, IGFBP5, IGFBPL1, IGHV1-69, IGHV1-69-2, IGHV3-72, IGKV4-1, IGKV5-2, IGLV1-50, IKBKB, IL12B, IL13, IL13RA2, IL18BP, IL18R1, IL1RN, IL2RB, IL33R, IL6ST, IMPA2, IMPDH1, INHA, INPP5A, INSL3, IPO8, IRF2BP1, IRF8, IRX3, ITGA6, ITGAV, ITGB3, ITIH3, ITSN1, IYD, JOSD2, KCNA4, KCND2, KCNJ1, KCNQ2, KCTD9, KDELR1, KIAA0319L, KIAA0930, KIAA1217, KIF5C, KIFC3, KLC1, KLF9, KLK1, KLK8, KLRK1, KRT2, KRT4, KRTAP5-4, LBP, LEF1, LEP, LGALS4, LIG3, LIMK1, LIPE, LMNA, LMO1, LPGAT1, LUC7L, LY6H, MAB21L2, MACROD2, MAF, MAGOH, MAN2A1, MAP3K1, MAP3K2, MAPK12, MAPK7, MAPKAPK5, MATR3, MAU2, MBD2, MBD3, MBP, MCM3AP, MEA1, MED14, MED22, MED24, MEOX1, MFHAS1, MIA, MINDY1, MKRN1, MLLT1, MMP17, MNAT1, MOBP, MPEG1, MPP1, MRPL12, MRPL13, MRPL16, MRPL28, MRPL48, MRPL54, MRPS34, MSR1, MTMR14, MTOR, MUC17, MUC5AC, MYBL1, MYH1, MYNN, MYO1F, MYO5A, MYO6, NAA15, NAALAD2, NACC2, NAGK, NAP1L1, NAXE, NBEAL2, NCAM1, NDFIP2, NDUFAF1, NDUFC1, NDUFV1, NDUFV2, NEDD4L, NEFL, NEFM, NEU1, NFIX, NFKB1, NFKBIE, NFYC, NIP7, NKIRAS1, NLK, NMI, NMT2, NOG, NONO, NOTCH4, NPAS1, NPDC1, NPEPPS, NPNT, NPPA, NPR3, NR0B1, NR1D2, NR2C2AP, NR2F1, NR2F6, NR5A2, NSDHL, NUCKS1, NUSAP1, OCA2, OGDH, OMD, ONECUT1, OSBPL5, OTP, OTULINL, PACRGL, PAFAH1B2, PAK3, PARK7, PBX1, PCBP2, PCGF2, PCSK5, PCYT1A, PDCD1, PDCL3, PDE1A, PDE4DIP, PDE6A, PDRG1, PDXDC1, PDXK, PEX14, PEX5, PGR, PHF13, PHLDB1, PIK3C2G, PIK3CD, PIK3R1, PIP5K1B, PIPOX, PLA2G2C, PLCB1, PLRG1, PLXNA2, PLXNB2, PLXND1, PMM2, PMS2, PNCK, POLR1C, POLR2C, POLR2G, POLR2I, POU5F1, PPIL2, PPP1R17, PPP6C, PRB1, PREB, PRKAR1A, PROC, PROM1, PRR13, PRRG2, PRRX2, PSAP, PSMB7, PSMC5, PSMD1, PSMD11, PSMD9, PTGFRN, PTK6, PTPN23, PTPRA, PTPRN, PTTG1, PWP1, QSOX1, RAB11A, RAB11B, RAB23, RAB4B, RAD17, RAD52, RAD54L, RAG1, RALA, RAN, RAP2B, RASA4B, RBM18, RBPJ, RBPMS, RECQL, REEP1, REN, REXO1, RFC5, RGL2, RGS11, RGS16, RGS19, RHOD, RHOH, RNASE2, RNF103, ROCK1, RORA, RPA2, RPL39L, RPP25L, RPS23, RPS6KB1, RRN3, RRP1, RTKN, RWDD1, SART3, SAXO6, SCHIP1, SCN1B, SCN8A, SCT, SDHAF1, SEC14L2, SEC16A, SEC23IP, SELENOF, SELENOK, SEMA6D, SEPSECS, SEPTIN2, SERPINA3, SERPIND1, SERPINF2, SERPING1, SETD1A, SETD4, SETDB1, SF3B6, SFT2D1, SGCD, SIRPA, SIRT3, SKAP2, SKIC2, SLC12A4, SLC16A7, SLC1A5, SLC25A14, SLC25A19, SLC25A44, SLC30A9, SLC35G6, SLC4A4, SLC5A6, SLC71A1, SLFN12, SMAD1, SMG1, SMIM20, SMNDC1, SMPD1, SNAP23, SNAPIN, SNCB, SNRNP40, SNX10, SNX12, SOCS1, SORBS3, SOX15, SOX2, SP4, SRI, SRRM1, SRSF10, ST7, STAR, STAT3, STAT6, STAU1, STK24, STK25, STK38, STOM, STX3, STX4, STX6, STXBP2, SUB1, SWAP70, SYCE2, SYK, SYNGR1, SYNJ2BP, SYT3, TBC1D15, TBXAS1, TCF3, TCF4, TCIRG1, TEC, TECTA, TEK, TERF2, TFAP2A, TFCP2L1, TFRC, TGFB3, TGOLN2, TH, THBD, TIE1, TIMM10B, TIMM8B, TIPE1, TLK2, TM2D2, TMEM129, TMEM191C, TMPRSS2, TNFRSF8, TNFSF11, TNFSF12, TNS2, TOMM5, TOMM70, TOR3A, TPK1, TPO, TPP1, TRAF6, TRAV38-2DV8, TRBC1, TRBV13, TRBV30, TRIM21, TRIM43, TRPM1, TSPAN12, TSPAN6, TSPO2, TSPYL1, TTR, TUBA1A, TULP3, TUT7, TWIST1, TWSG1, TYRP1, UBA5, UBE2I, UBE2T, UBE2V2, UBE2Z, UBLCP1, UBTF, UCP1, UGCG, UHMK1, UROS, USP19, USP39, USP9X, VAPA, VAV1, VCAM1, VCL, VEGFB, VEGFC, VLDLR, VMA12, VPS26B, VPS37C, VTN, WBP1, WBP1L, WBP2, WDR43, WDR46, WIPF1, WIPI2, WNT7A, WNT8A, XCL1, XPNPEP1, XPO7, XRCC6, YAP1, YIPF4, YWHAG, ZC3H15, ZDHHC5, ZDHHC6, ZDHHC9, ZFP36L1, ZIK1, ZKSCAN3, ZMYND8, ZNF226, ZNF276, ZNF277, ZNF398, ZNF436, ZNF518B, ZNF611, ZNF644, ZNF670, ZNF688, ZNF703, ZNF708, ZNF746, ZNRF2, ZRANB2
These are: Transcripts in hematopoietic stem cells (HSC) which are trans-regulated (i.e., modulated by a QTL (quantitative trait locus) not in a close proximity to the gene). Source: Table 3S. Study organism: Mus musculus.
Set name: BYSTRYKH_HEMATOPOIESIS_STEM_CELL_QTL_TRANS

8 genes: CD55, PGR, IL12RB2, EPHB3, CSF3R, ACVRL1, PRSS2, PHOX2B
These are: Genes whose expression is coregulated with that of RUNX1 in hematopoietic stem cells (HSC). Source: Table 3: Runx1. Study organism: Mus musculus.
Set name: BYSTRYKH_HEMATOPOIESIS_STEM_CELL_RUNX1

26 genes: ATP7B, ATXN2, CETN1, COL4A2, CTSG, DHX40, DNASE1L2, FMO1, FPR2, HSP90AB1, LIF, MYL4, MYOG, NKX2-6, PBX1, PCSK4, POLD4, PSMD3, SEMA5B, SFTPC, SLC50A1, SPARC, SRSF10, TEP1, TXNIP, ZC2HC1C
These are: Genes trans-regulated by the hematopoietic stem cell (HSC) proliferation QTL (quantitative trait locus) Scp2. Source: Table 4. Study organism: Mus musculus.
Set name: BYSTRYKH_HEMATOPOIESIS_STEM_CELL_SCP2_QTL_TRANS

7 genes: LIG3, MPO, CCL15, GGNBP2, SMIM48, KIF1C, PSMB6
These are: Genes that physically map to the hematopoietic stem cell (HSC) proliferation QTL (quantitative trait locus) Scp2. Source: Fig. 4. Study organism: Mus musculus.
Set name: BYSTRYKH_SCP2_QTL

Publication: Bystrykh L et al., PMID 15711547
Datasets: GSE2031
Abstract: We combined large-scale mRNA expression analysis and gene mapping to identify genes and loci that control hematopoietic stem cell (HSC) function. We measured mRNA expression levels in purified HSCs isolated from a panel of densely genotyped recombinant inbred mouse strains. We mapped quantitative trait loci (QTLs) associated with variation in expression of thousands of transcripts. By comparing the physical transcript position with the location of the controlling QTL, we identified polymorphic cis-acting stem cell genes. We also identified multiple trans-acting control loci that modify expression of large numbers of genes. These groups of coregulated transcripts identify pathways that specify variation in stem cells. We illustrate this concept with the identification of candidate genes involved with HSC turnover. We compared expression QTLs in HSCs and brain from the same mice and identified both shared and tissue-specific QTLs. Our data are accessible through WebQTL, a web-based interface that allows custom genetic linkage analysis and identification of coregulated transcripts.
